# eosinophil fate commitment

Organism: Bos taurus
Source: Gene Ontology annotations
Aspect: biological process
Evidence codes: IEA electronic annotation

The process in which the developmental fate of a cell becomes restricted such that it will develop into a eosinophil cell. A eosinophil is any of the immature or mature forms of a granular leukocyte with a nucleus that usually has two lobes connected by one or more slender threads of chromatin, and cytoplasm containing coarse, round granules that are uniform in size and which can be stained by the dye eosin.

Genes annotated directly (2):
- GATA1 (GATA binding protein 1): involved in, IEA
- GATA2 (GATA binding protein 2): involved in, IEA

Identifier: GO:0035854
Synonyms: eosinophil cell fate commitment
Parent terms: is a cell fate commitment; part of eosinophil differentiation
